Compound: PD091605
Species: Homo sapiens
Database: Probes & Drugs

Targets (4):
- DRD1 (dopamine receptor D1): biochemical pActivity 5.8
- HTR2A (5-hydroxytryptamine receptor 2A): biochemical pActivity 6.53
- HTR1A (5-hydroxytryptamine receptor 1A): biochemical pActivity 9.1
- DRD2 (dopamine receptor D2): biochemical pActivity 7.43
